Relations of Homo sapiens REEP6 in curated interaction databases, through Pathway Commons

REEP6 interacts with ADGRG5 (IntAct/BioGRID) [PMID 28514442, 33961781]; ARL6IP1 (IntAct/BioGRID) [PMID 32296183]; ATP5PF (IntAct/BioGRID) [PMID 32296183]; C20orf141 (BioGRID) [PMID 33961781]; CCK (IntAct) [PMID 32814053]; CD63 (BioGRID) [PMID 33961781]; CD79A (IntAct/BioGRID) [PMID 32296183]; CDC37 (IntAct/BioGRID) [PMID 32296183]; CDS1 (IntAct/BioGRID) [PMID 28514442, 33961781]; CERT1 (IntAct/BioGRID) [PMID 32296183]; CLEC5A (IntAct/BioGRID) [PMID 26186194, 28514442]; CMTM5 (BioGRID) [PMID 33961781]; COQ8A (IntAct/BioGRID) [PMID 25416956, 25910212, 31515488, 32296183]; CXCR4 (BioGRID) [PMID 33961781]; CYB561 (IntAct/BioGRID) [PMID 32296183]; CYB5R3 (BioGRID) [PMID 33961781]; DCC (BioGRID) [PMID 33961781]; EBAG9 (IntAct/BioGRID) [PMID 32296183]; EHHADH (IntAct) [PMID 32296183]; EMC6 (BioGRID) [PMID 33961781]; FAM210B (BioGRID) [PMID 33961781]; FAM241A (BioGRID) [PMID 33961781]; FAM241B (BioGRID) [PMID 33961781]; FHIP1B (IntAct/BioGRID/HPRD) [PMID 16189514, 25416956]; FPR2 (IntAct/BioGRID) [PMID 28514442, 33961781].
REEP6 interacts with GALNT2 (BioGRID) [PMID 33961781]; GALNT7 (BioGRID) [PMID 33961781]; GDE1 (BioGRID) [PMID 33961781]; GJA8 (IntAct/BioGRID) [PMID 32296183]; GORASP2 (IntAct/BioGRID) [PMID 29892012]; GPC3 (BioGRID) [PMID 33961781]; GPR152 (IntAct/BioGRID) [PMID 32296183]; HMBOX1 (IntAct/BioGRID) [PMID 25416956]; HSD17B13 (IntAct/BioGRID) [PMID 32296183]; HSD17B2 (BioGRID) [PMID 33961781]; IFITM3 (BioGRID) [PMID 33961781]; IFT20 (BioGRID) [PMID 33961781]; IL2RG (IntAct/BioGRID) [PMID 26186194, 28514442, 33961781]; IPPK (IntAct/BioGRID) [PMID 28514442]; KDSR (BioGRID) [PMID 33961781]; KLRF1 (IntAct/BioGRID) [PMID 26186194, 28514442, 33961781]; KRTAP3-1 (IntAct/BioGRID) [PMID 32296183]; KRTCAP2 (BioGRID) [PMID 33961781]; KRTCAP3 (BioGRID) [PMID 33961781]; LAMP2 (IntAct) [PMID 32814053]; LEPROTL1 (IntAct/BioGRID) [PMID 32296183]; LHFPL5 (BioGRID) [PMID 33961781]; LITAF (IntAct/BioGRID) [PMID 25416956, 25910212, 31515488, 32296183]; LMNA (BioGRID) [PMID 24623722]; LNX1 (IntAct/BioGRID) [PMID 32296183].
REEP6 interacts with LPAR1 (IntAct/BioGRID) [PMID 26186194, 28514442, 33961781]; MALL (BioGRID) [PMID 33961781]; MARCHF1 (BioGRID) [PMID 33961781]; MIEF1 (IntAct) [PMID 32296183]; MIEF2 (IntAct/BioGRID) [PMID 32296183]; MOG (BioGRID) [PMID 33961781]; MYG1 (IntAct) [PMID 32296183]; NCAM1 (BioGRID) [PMID 33961781]; NDRG4 (IntAct/BioGRID) [PMID 26871637, 32296183]; NSF (BioGRID) [PMID 33961781]; NTAQ1 (IntAct/BioGRID) [PMID 32296183]; OCRL (IntAct) [PMID 32296183]; ODR4 (BioGRID) [PMID 33961781]; PICK1 (IntAct/BioGRID) [PMID 32296183]; PILRB (BioGRID) [PMID 33961781]; PLP1 (IntAct/BioGRID) [PMID 28514442, 33961781]; PLSCR1 (BioGRID) [PMID 33961781]; PRRT1 (BioGRID) [PMID 33961781]; PTPN9 (IntAct/BioGRID) [PMID 25416956, 32296183]; REEP5 (IntAct/BioGRID) [PMID 26496610, 28514442, 33961781, 34079125]; RETREG3 (IntAct/BioGRID) [PMID 32296183, 33961781]; RNF4 (BioGRID) [PMID 29180619]; RPS20 (BioGRID) [PMID 21988832]; RTN3 (BioGRID) [PMID 35271311]; S1PR2 (IntAct/BioGRID) [PMID 28514442].
REEP6 interacts with SAYSD1 (BioGRID) [PMID 33961781]; SDCBP (IntAct/BioGRID) [PMID 25416956, 32296183]; SH3GLB1 (IntAct) [PMID 32814053]; SLC2A8 (BioGRID) [PMID 33961781]; SLC30A8 (IntAct/BioGRID) [PMID 32296183]; SLC35F2 (BioGRID) [PMID 33961781]; SNX1 (IntAct/BioGRID) [PMID 21516116, 21988832, 25416956, 32296183]; SNX11 (IntAct/BioGRID) [PMID 32296183]; SNX12 (IntAct) [PMID 32296183]; SNX15 (IntAct/BioGRID) [PMID 21516116, 25416956, 31515488, 32296183]; SNX8 (IntAct/BioGRID) [PMID 32296183]; SPG21 (IntAct/BioGRID) [PMID 25416956, 31515488, 32296183]; STING1 (IntAct/BioGRID) [PMID 32296183]; SYPL2 (IntAct/BioGRID) [PMID 28514442]; SYS1 (BioGRID) [PMID 33961781]; SYT16 (IntAct/BioGRID) [PMID 32296183]; TACR3 (BioGRID) [PMID 33961781]; TEX101 (IntAct/BioGRID) [PMID 30097533]; TLCD4 (IntAct/BioGRID) [PMID 32296183]; TMED8 (IntAct/BioGRID) [PMID 32296183]; TMEM128 (IntAct/BioGRID) [PMID 28514442, 33961781]; TMEM143 (IntAct/BioGRID) [PMID 32296183]; TMEM167B (BioGRID) [PMID 33961781]; TMEM170A (BioGRID) [PMID 33961781]; TMEM185A (IntAct/BioGRID) [PMID 26186194, 28514442].
REEP6 interacts with TMEM208 (BioGRID) [PMID 33961781]; TMEM43 (BioGRID) [PMID 33961781]; TMEM68 (BioGRID) [PMID 33961781]; TMPPE (IntAct/BioGRID) [PMID 32296183]; TNS2 (IntAct/BioGRID) [PMID 25416956]; TRIM67 (BioGRID) [PMID 36215168]; TSPAN15 (BioGRID) [PMID 33961781]; TSPAN2 (IntAct/BioGRID) [PMID 28514442, 33961781]; TXN2 (IntAct/BioGRID) [PMID 25416956, 32296183]; UNC50 (BioGRID) [PMID 33961781]; VIPR1 (IntAct/BioGRID) [PMID 28514442, 33961781]; WIPI2 (IntAct/BioGRID) [PMID 32296183]; YWHAZ (IntAct) [PMID 15161933]; ZFYVE21 (IntAct/BioGRID) [PMID 25416956, 32296183].